Structure: lateral pallium
Species: Mus musculus
Database: Alliance of Genome Resources curated wild-type expression
Identifier: EMAPA:38191
Parent terms: part of pallium
Aspect: anatomical structure

Genes expressed here (5):
- Dmrta1 (doublesex and mab-3 related transcription factor like family A1): (TS20, RNA in situ) PMID:41630050
- Sorl1 (sortilin-related receptor, LDLR class A repeats-containing): (TS26, RNA in situ) PMID:11050125
- Dmrt3 (doublesex and mab-3 related transcription factor 3): (TS20, RNA in situ) PMID:41630050
- Tbr1 (T-box brain transcription factor 1): (TS26, RNA in situ) PMID:11050125
- Dmrta2 (doublesex and mab-3 related transcription factor like family A2): (TS20, RNA in situ) PMID:41630050
